transferase activity, transferring phosphorus-containing groups
Sus scrofa, Gene Ontology annotations

Catalysis of the transfer of a phosphorus-containing group from one compound (donor) to another (acceptor).

Identifier: GO:0016772
Parent terms: is a transferase activity
Child terms with annotated genes: kinase activity (688); phosphotransferase activity, alcohol group as acceptor (628); phosphotransferase activity, carboxyl group as acceptor (4); phosphotransferase activity, nitrogenous group as acceptor (9); phosphotransferase activity, phosphate group as acceptor (34); diphosphotransferase activity (3); nucleotidyltransferase activity (245); phosphotransferase activity, for other substituted phosphate groups (20); phosphotransferase activity, paired acceptors (2); glycogen synthase activity, transferring glucose-1-phosphate (1)
Aspect: molecular function
Further genes annotated only to more specific terms: 945
Evidence codes: IEA electronic annotation

Genes annotated directly: enables, IEA (12):
CDS1 CDS2 CKB CKM CKMT1A CKMT2 FCSK FPGT GNPTAB PIGO UAP1 UAP1L1
